Organism: Caenorhabditis elegans
Source: Alliance of Genome Resources disease annotations
Evidence codes: IEA electronic annotation

Associated genes (1):
- let-526 (ARID domain-containing protein): implicated via orthology, IEA based on ARID1A (Hsa)

Disease: ovarian clear cell carcinoma
An ovarian carcinoma that has material basis in cells with clear cytoplasm and glycogen secreting hob nail cells.
Identifier: DOID:0050934
Parent terms: is a ovarian carcinoma
